Organism: Mus musculus
Source: miRecords validated targets

Validated targets (2):
- p250RhoGAP: PMID 21372146
- Mmp9 (matrix metallopeptidase 9): PMID 21057503

microRNA: mmu-miR-212
